Organism: Homo sapiens
Source: Harmonizome dataset CTD Gene-Chemical Interactions
Set type: chemical
Association: gene-chemical associations by manual literature curation
Measurement: association by literature curation

Genes (20):
- AHR (aryl hydrocarbon receptor)
- GYPA (glycophorin A (MNS blood group))
- HTR1A (5-hydroxytryptamine receptor 1A)
- RHOA (ras homolog family member A)
- PANX1 (pannexin 1)
- FUT8 (fucosyltransferase 8)
- RAP1B (RAP1B, member of RAS oncogene family)
- CSF1 (colony stimulating factor 1)
- POMC (proopiomelanocortin)
- OPRM1 (opioid receptor mu 1)
- HRH3 (histamine receptor H3)
- P2RY4 (pyrimidinergic receptor P2Y4)
- PGP (phosphoglycolate phosphatase)
- CRH (corticotropin releasing hormone)
- ABCB1 (ATP binding cassette subfamily B member 1)
- RAC1 (Rac family small GTPase 1)
- HRH1 (histamine receptor H1)
- TGM2 (transglutaminase 2)
- RAB3A (RAB3A, member RAS oncogene family)
- CDC42 (cell division cycle 42)

Gene list: Guanosine Triphosphate
Link: http://ctdbase.org/detail.go?type=chem&acc=D006160
